Organism: Homo sapiens
Source: miEAA, NPInter mature

microRNAs (31):
hsa-miR-186-3p hsa-miR-5688 hsa-miR-532-3p hsa-miR-3139 hsa-miR-185-3p hsa-miR-346 hsa-miR-103a-2-5p hsa-miR-218-1-3p hsa-miR-1197 hsa-miR-4306 hsa-miR-3160-3p hsa-miR-92a-1-5p hsa-miR-665 hsa-miR-455-3p hsa-miR-877-3p hsa-miR-708-3p hsa-miR-296-3p hsa-miR-324-3p hsa-miR-224-5p hsa-miR-145-3p hsa-miR-28-3p hsa-miR-16-1-3p hsa-miR-452-3p hsa-miR-25-3p hsa-miR-922
hsa-miR-495-3p hsa-miR-92b-3p hsa-miR-423-5p hsa-miR-4644 hsa-miR-491-3p hsa-miR-15b-5p

microRNA set: CHEK1
